microRNA set: membrane protein proteolysis (GO:0033619)
Species: Homo sapiens
Database: miEAA, GO Annotations indirect mature

microRNAs (281):
hsa-miR-10a-5p, hsa-miR-10b-5p, hsa-miR-1193, hsa-miR-1200, hsa-miR-122-5p, hsa-miR-122b-5p, hsa-miR-124-3p, hsa-miR-1247-3p, hsa-miR-1265, hsa-miR-1266-5p, hsa-miR-1271-5p, hsa-miR-1276, hsa-miR-1277-5p, hsa-miR-1278, hsa-miR-128-3p, hsa-miR-129-5p, hsa-miR-1290, hsa-miR-1301-3p, hsa-miR-1303, hsa-miR-1304-3p, hsa-miR-1306-5p, hsa-miR-138-2-3p, hsa-miR-142-3p, hsa-miR-142-5p, hsa-miR-149-5p,
hsa-miR-150-5p, hsa-miR-1537-3p, hsa-miR-15a-3p, hsa-miR-15a-5p, hsa-miR-16-1-3p, hsa-miR-16-5p, hsa-miR-181b-2-3p, hsa-miR-181b-3p, hsa-miR-1827, hsa-miR-183-5p, hsa-miR-18a-3p, hsa-miR-190a-3p, hsa-miR-1910-3p, hsa-miR-1911-5p, hsa-miR-1913, hsa-miR-1915-3p, hsa-miR-192-5p, hsa-miR-193b-3p, hsa-miR-193b-5p, hsa-miR-195-5p, hsa-miR-197-3p, hsa-miR-1972, hsa-miR-1976, hsa-miR-21-5p, hsa-miR-215-5p,
hsa-miR-218-5p, hsa-miR-219b-3p, hsa-miR-223-3p, hsa-miR-2392, hsa-miR-23a-5p, hsa-miR-23b-5p, hsa-miR-24-3p, hsa-miR-2467-3p, hsa-miR-25-3p, hsa-miR-2682-3p, hsa-miR-26b-5p, hsa-miR-27b-3p, hsa-miR-2861, hsa-miR-29a-3p, hsa-miR-302f, hsa-miR-31-5p, hsa-miR-3116, hsa-miR-3135b, hsa-miR-3152-5p, hsa-miR-3155a, hsa-miR-3155b, hsa-miR-3159, hsa-miR-3163, hsa-miR-3170, hsa-miR-3174,
hsa-miR-3178, hsa-miR-3187-3p, hsa-miR-324-3p, hsa-miR-335-3p, hsa-miR-335-5p, hsa-miR-3612, hsa-miR-3613-3p, hsa-miR-3652, hsa-miR-3655, hsa-miR-3663-5p, hsa-miR-3674, hsa-miR-3690, hsa-miR-377-5p, hsa-miR-378a-5p, hsa-miR-3912-3p, hsa-miR-3924, hsa-miR-3925-5p, hsa-miR-3940-5p, hsa-miR-425-5p, hsa-miR-4255, hsa-miR-4257, hsa-miR-4264, hsa-miR-4265, hsa-miR-4279, hsa-miR-4284,
hsa-miR-4296, hsa-miR-4303, hsa-miR-4322, hsa-miR-4324, hsa-miR-4420, hsa-miR-4430, hsa-miR-4433a-3p, hsa-miR-4435, hsa-miR-4438, hsa-miR-4455, hsa-miR-4485-5p, hsa-miR-4507, hsa-miR-4518, hsa-miR-452-3p, hsa-miR-4528, hsa-miR-4638-3p, hsa-miR-4639-5p, hsa-miR-4649-3p, hsa-miR-4650-5p, hsa-miR-4662a-5p, hsa-miR-4676-5p, hsa-miR-4682, hsa-miR-4686, hsa-miR-4695-5p, hsa-miR-4697-3p,
hsa-miR-4701-5p, hsa-miR-4716-5p, hsa-miR-4722-3p, hsa-miR-4724-5p, hsa-miR-4726-3p, hsa-miR-4735-5p, hsa-miR-4740-3p, hsa-miR-4743-5p, hsa-miR-4746-3p, hsa-miR-4755-3p, hsa-miR-4762-3p, hsa-miR-4768-3p, hsa-miR-4772-3p, hsa-miR-4775, hsa-miR-4781-3p, hsa-miR-4785, hsa-miR-4793-5p, hsa-miR-483-5p, hsa-miR-484, hsa-miR-498-5p, hsa-miR-5000-5p, hsa-miR-5007-3p, hsa-miR-501-5p, hsa-miR-5011-5p, hsa-miR-504-3p,
hsa-miR-5091, hsa-miR-511-3p, hsa-miR-516a-5p, hsa-miR-5189-3p, hsa-miR-5196-3p, hsa-miR-520d-5p, hsa-miR-524-5p, hsa-miR-544b, hsa-miR-548a-3p, hsa-miR-548a-5p, hsa-miR-548ab, hsa-miR-548ac, hsa-miR-548ad-5p, hsa-miR-548ae-3p, hsa-miR-548ae-5p, hsa-miR-548ah-3p, hsa-miR-548aj-3p, hsa-miR-548ak, hsa-miR-548am-3p, hsa-miR-548am-5p, hsa-miR-548ap-5p, hsa-miR-548aq-3p, hsa-miR-548aq-5p, hsa-miR-548ar-3p, hsa-miR-548ar-5p,
hsa-miR-548as-5p, hsa-miR-548at-3p, hsa-miR-548au-5p, hsa-miR-548av-5p, hsa-miR-548ay-3p, hsa-miR-548ay-5p, hsa-miR-548az-3p, hsa-miR-548b-5p, hsa-miR-548bb-3p, hsa-miR-548bb-5p, hsa-miR-548c-5p, hsa-miR-548d-3p, hsa-miR-548d-5p, hsa-miR-548e-3p, hsa-miR-548f-3p, hsa-miR-548h-3p, hsa-miR-548h-5p, hsa-miR-548i, hsa-miR-548j-3p, hsa-miR-548j-5p, hsa-miR-548k, hsa-miR-548l, hsa-miR-548o-5p, hsa-miR-548s, hsa-miR-548w,
hsa-miR-548x-3p, hsa-miR-548y, hsa-miR-548z, hsa-miR-551b-5p, hsa-miR-5580-3p, hsa-miR-559, hsa-miR-5590-3p, hsa-miR-568, hsa-miR-5680, hsa-miR-5702, hsa-miR-5739, hsa-miR-575, hsa-miR-580-5p, hsa-miR-583, hsa-miR-588, hsa-miR-590-3p, hsa-miR-605-5p, hsa-miR-6072, hsa-miR-6073, hsa-miR-6083, hsa-miR-6086, hsa-miR-609, hsa-miR-6131, hsa-miR-615-3p, hsa-miR-622,
hsa-miR-624-5p, hsa-miR-635, hsa-miR-642a-3p, hsa-miR-642b-3p, hsa-miR-6499-5p, hsa-miR-650, hsa-miR-651-5p, hsa-miR-6511a-5p, hsa-miR-653-3p, hsa-miR-660-3p, hsa-miR-661, hsa-miR-664a-3p, hsa-miR-665, hsa-miR-6727-3p, hsa-miR-6742-3p, hsa-miR-6747-3p, hsa-miR-6764-5p, hsa-miR-6768-5p, hsa-miR-6772-5p, hsa-miR-6774-5p, hsa-miR-6778-3p, hsa-miR-6780b-3p, hsa-miR-6781-3p, hsa-miR-6790-3p, hsa-miR-6798-5p,
hsa-miR-6807-5p, hsa-miR-6808-5p, hsa-miR-6809-5p, hsa-miR-6821-3p, hsa-miR-6822-3p, hsa-miR-6836-3p, hsa-miR-6839-3p, hsa-miR-6840-3p, hsa-miR-6843-3p, hsa-miR-6848-3p, hsa-miR-6855-5p, hsa-miR-6858-3p, hsa-miR-6867-5p, hsa-miR-6872-3p, hsa-miR-6886-3p, hsa-miR-6890-3p, hsa-miR-6890-5p, hsa-miR-6891-3p, hsa-miR-6893-5p, hsa-miR-744-5p, hsa-miR-760, hsa-miR-7977, hsa-miR-8054, hsa-miR-8057, hsa-miR-8485,
hsa-miR-873-5p, hsa-miR-921, hsa-miR-937-5p, hsa-miR-938, hsa-miR-940, hsa-miR-96-5p
